Organism: Mus musculus
Source: Gene Ontology annotations
Aspect: biological process
Evidence codes: IBA biological aspect of ancestor; IDA direct assay; IEA electronic annotation; IMP mutant phenotype; ISO sequence orthology

Genes annotated directly (15):
- Abca1 (ATP-binding cassette, sub-family A member 1): acts upstream of or within, IMP (occurs in enucleate erythrocyte; occurs in blood) PMID:10878804 | involved in, IEA; ISO
- Abca4 (ATP-binding cassette, sub-family A member 4): involved in, IEA; ISO
- Abca7 (ATP-binding cassette, sub-family A member 7): involved in, ISO
- Abcb1a (ATP-binding cassette, sub-family B member 1A): involved in, IDA (has input phosphatidylcholine; has input phosphatidylethanolamine) PMID:8898203; IBA; ISO
- Abcb1b (ATP-binding cassette, sub-family B member 1B): involved in, IBA; ISO
- Abcb4 (ATP-binding cassette, sub-family B member 4): involved in, IBA; IEA; ISO
- Abcc1 (ATP-binding cassette, sub-family C member 1): involved in, IEA; ISO
- Ano6 (anoctamin 6): involved in, IDA PMID:30785399
- Atp11c (ATPase, class VI, type 11C): involved in, IMP PMID:21423173; IBA; IEA; ISO
- Atp8b1 (ATPase, class I, type 8B, member 1): involved in, IBA; IEA; ISO
- Atp8b3 (ATPase, class I, type 8B, member 3): acts upstream of or within, IMP (occurs in spermatid) PMID:14975727 | involved in, IBA
- Cdc50a (cell division cycle 50 P4-ATPase accessory subunit A): acts upstream of or within, IMP PMID:23269685 | involved in, IBA; IEA; ISO
- Kcnn4 (potassium intermediate/small conductance calcium-activated channel, subfamily N, member 4): acts upstream of or within, IMP (occurs in lymphocyte) PMID:18097031
- P2rx7 (purinergic receptor P2X, ligand-gated ion channel, 7): acts upstream of or within, IDA (occurs in lymphocyte) PMID:18097031
- Vdac2 (voltage-dependent anion channel 2): involved in, ISO

Genes annotated directly: involved in, IBA (17):
Atp9a, Atp8a1, Atp9b, Atp10a, Atp10b, Atp8b2, Atp8b5, Atp11a, Atp11b, Slc66a2, Atp8a2, Atp8b4, Cdc50c, Ano5, Ano3, Ano4, Cdc50b

Further genes annotated to more specific terms (27):
Ano7 Ano9 Atg9a Atg9b Clptm1l Mfsd2a Plscr1 Plscr1l1 Plscr2 Plscr3 Plscr4 Plscr5 Serinc2 Serinc3 Serinc5 Slc4a1 Stxbp1 Syt1 Tmem41b Tmem63b Trpc5 Vmp1 Xkr4 Xkr6 Xkr7
Xkr8 Xkr9

GO term: phospholipid translocation
The movement of a phospholipid molecule from one leaflet of a membrane bilayer to the opposite leaflet.
Identifier: GO:0045332
Parent terms: is a phospholipid transport; is a lipid translocation
Child terms with annotated genes: plasma membrane phospholipid scrambling (31); lysophospholipid translocation (1); aminophospholipid translocation (7)
